Organism: Mus musculus
Source: miEAA, miRBase Seed family mature

microRNAs (1):
- mmu-miR-7658-3p

microRNA set: CCACCUU
